Organism: Xenopus tropicalis
Source: Alliance of Genome Resources disease annotations
Evidence codes: IEA electronic annotation

Associated genes (1):
- atrx (ATRX chromatin remodeler): implicated via orthology, IEA based on ATRX (Hsa)

Disease: X-linked intellectual disability-hypotonic facies syndrome-1
A syndromic X-linked intellectual disability that is characterized primarily by severely impaired intellectual development, dysmorphic facies, and a highly skewed X-inactivation pattern in carrier women and that has material basis in mutation in the ATRX gene on chromosome Xq13. This now comprises several syndromes previously reported separately, including Carpenter-Waziri syndrome, Holmes-Gang syndrome, and Smith-Fineman-Myers syndrome.
Identifier: DOID:0080982
Synonyms: Carpenter-Waziri syndrome; Chudley-Lowry-Hoar syndrome; Chudley-Lowry syndrome; Chudley mental retardation syndrome; Chudley syndrome 1; Holmes-Gang syndrome
Parent terms: is a syndromic X-linked intellectual disability; is a hypogonadism; is a Growth Disorders; is a Deafness
